renal system process involved in regulation of systemic arterial blood pressure (GO:0003071)
Mus musculus, miEAA, GO Annotations indirect mature

microRNAs (10):
- mmu-miR-144-3p
- mmu-miR-16-1-3p
- mmu-miR-466f-3p
- mmu-miR-466q
- mmu-miR-467f
- mmu-miR-503-3p
- mmu-miR-669c-3p
- mmu-miR-672-3p
- mmu-miR-7212-3p
- mmu-miR-8118
